Sclerocornea (HP:0000647)
Homo sapiens, Enrichr library Human Phenotype Ontology

Set type: genes associated with a phenotype
Resource: http://www.human-phenotype-ontology.org/

Genes (28):
FOXE3, TMEM231, NSD2, RAX, FIG4, HCCS, TMEM67, WDPCP, RPGRIP1L, MKS1, NDP, HMX1, COX7B, TCTN2, DHCR7, PRDM5, CEP290, TBX1, TMEM216, B9D2, SOX2, PXDN, B9D1, RPGRIP1, CC2D2A,
LETM1, NELFA, BMP4
